Gene list: Refractory Breast Carcinoma
Species: Homo sapiens
Database: Harmonizome dataset DisGeNET Gene-Disease Associations
Link: https://www.disgenet.org/browser/0/1/0/C4688316
Set type: disease
Association: gene-disease associations curated from genetic association studies
Measurement: genetic association by data aggregation from genome-wide association and other genetic association studies

Genes (13):
- CYP19A1 (cytochrome P450 family 19 subfamily A member 1)
- ESR1 (estrogen receptor 1)
- SP1 (Sp1 transcription factor)
- TLR7 (toll like receptor 7)
- OSBPL5 (oxysterol binding protein like 5)
- STAT1 (signal transducer and activator of transcription 1)
- CALU (calumenin)
- CD24 (CD24 molecule)
- ANXA4 (annexin A4)
- UGCG (UDP-glucose ceramide glucosyltransferase)
- ALB (albumin)
- EPHA10 (EPH receptor A10)
- ERBB2 (erb-b2 receptor tyrosine kinase 2)
